# inositol oxygenase activity

Organism: Candida albicans SC5314
Source: Gene Ontology annotations
Aspect: molecular function
Evidence codes: IBA biological aspect of ancestor; IEA electronic annotation

Catalysis of the reaction: myo-inositol + O2 = D-glucuronate + H2O + H+.

Genes annotated directly (1):
- CAALFM_C504120CA (uncharacterized protein): enables, IEA; IBA

Identifier: GO:0050113
Synonyms: myo-inositol oxygenase activity
Parent terms: is a monooxygenase activity; is a oxidoreductase activity, acting on single donors with incorporation of molecular oxygen
